Organism: Homo sapiens
Source: Harmonizome dataset Pathway Commons Protein-Protein Interactions
Set type: interacting protein
Association: protein-protein associations from low-throughput or high-throughput protein-protein interaction data
Measurement: association by data aggregation

Genes (14):
IKBKE, DDT, LSM12, HSPE1, ATP5PB, MIF, MAD2L1, PSMB3, RAB5C, MTPN, RAB14, UBE2K, PSMB1, RPS9

Gene list: DSTYK
dual serine/threonine and tyrosine protein kinase. This gene encodes a dual serine/threonine and tyrosine protein kinase which is expressed in multiple tissues. It is thought to function as a regulator of cell death. Multiple transcript variants encoding different isoforms have been found for this gene. [provided by RefSeq, Dec 2008] (NCBI Entrez Gene Database, 25778)
Link: http://www.ncbi.nlm.nih.gov/gene/25778
